psoriasis
Homo sapiens, Harmonizome dataset GWASdb SNP-Disease Associations

A common genetically determined, chronic, inflammatory skin disease characterized by rounded erythematous, dry, scaling patches. The lesions have a predilection for nails, scalp, genitalia, extensor surfaces, and the lumbosacral region. Accelerated epidermopoiesis is considered to be the fundamental pathologic feature in psoriasis. (Experimental Factor Ontology, EFO_0000676)

Link: http://jjwanglab.org/gwasdb/gwasdb2/gwasdb2/go_trait/DOID:8893
Set type: disease
Association: gene-disease associations by manual GWAS curation
Measurement: genetic association by data aggregation from genome-wide association and other genetic association studies

Genes (151):
C2, MUC22, TNXB, HLA-C, HCP5, IL12B, NOTCH4, ABHD16A, CCHCR1, TNF, REV3L, LST1, HLA-DOB, LOC285626, MUC21, RNF5, TRIM15, TRAF3IP2, IL13, PSORS1C1, TRIM40, TSBP1, ZMIZ1, DDR1, KCNH7,
TCF19, MUCL3, MCCD1, TNFAIP3, HCG22, GJB2, CAST, NOS2, TYK2, ZNF816-ZNF321P, FBXL19, STAT2, CSMD1, SPATA2, PRORP, IL23R, ZNF365, NOTCH1, PAK6, COG6, RNF114, OAF, ANO2, TFDP1, THTPA,
CAMK2G, LDLRAD3, TSC1, ZDHHC23, MAGI2, BCL7C, CAPZB, IMPG2, LOC400655, ANKRD55, LRRN2, ARHGAP31, ACO1, SETD1A, RALGDS, FTO, RYR2, MYLK, EFCAB5, TSPAN18, TMEM273, SOX5, ILF3, SF3A2, TMEM131L,
RIGI, TVP23A, MAML2, IL1R2, CD244, CHST8, INSC, LOC440040, STXBP6, ESPNP, CFAP161, FAM91A1, TGM6, RNF103-CHMP3, EXOC2, YPEL1, PPIL2, ELMO1, MBNL2, MAPK6, ANKRD44, CNTNAP5, VPS13B, ADAMTS6, ITPR1,
CTNND2, CDH13, DZANK1, SCG3, IQSEC2, TSEN54, COL4A2, ASL, SLC26A6, LOC152225, ARVCF, CASP6, PAPSS2, SHLD2, MOB3B, CDH19, CRLS1, COL6A2, LRP1B, HS3ST4, ETV7, ZNF605, GAK, DPF3, LINC01194,
AKAP13, CPEB2, FA2H, CEP72, UBE2L3, TCF4, TTLL5, SORCS1, ZC3H12C, CDH4, TMEM51-AS1, FUT2, CFAP77, SLC20A2, PEMT, ERBB4, SOS2, NTRK2, NFKBIA, CSN3, DDAH1, PTGER3, UBR7, ERAP2, BCL2,
ADAMTSL1
